Organism: Homo sapiens
Source: miEAA, GO Annotations mature

microRNAs (1):
hsa-miR-138-5p

microRNA set: negative regulation of protein K63-linked ubiquitination (GO:1900045)
